# increased alpha-fetoprotein level

Organism: Mus musculus
Source: Mouse Genome Informatics, Mammalian Phenotype annotations of single-gene genotypes

more than the expected amount of alpha fetoprotein protein

Genes whose perturbation gives this phenotype (3):
- Cbs (cystathionine beta-synthase): Cbs<tm1Unc>/Cbs<tm1Unc> PMID:22617046
- Fah (fumarylacetoacetate hydrolase): Fah<tm1Mgo>/Fah<tm1Mgo> PMID:7545495
- Fdxr (ferredoxin reductase): Fdxr<tm1Xch>/Fdxr<+> PMID:28747430

Identifier: MP:0012602
Synonyms: elevated alpha-fetoprotein level; increased alpha-foetoprotein level
Parent terms: is a abnormal alpha-fetoprotein level; is a increased protein level
